I-kappaB/NF-kappaB complex
Homo sapiens, Gene Ontology annotations

A protein complex containing an inhibitory-kappaB (I-kappaB/IKB) protein and one or more copies of an NF-kappaB protein. In the resting state, NF-kappaB dimers are bound to I-kappaB proteins, sequestering NF-kappaB in the cytoplasm.

Identifier: GO:0033256
Parent terms: is a intracellular protein-containing complex
Child terms with annotated genes: Bcl3/NF-kappaB2 complex (2)
Aspect: cellular component
Evidence codes: IEA electronic annotation; IGI genetic interaction; IMP mutant phenotype

Genes annotated directly (3):
- NFKB1 (nuclear factor kappa B subunit 1): part of, IGI with NFKBIA PMID:16938301; IEA
- NFKB2 (nuclear factor kappa B subunit 2): part of, IEA
- NFKBIA (NFKB inhibitor alpha): part of, IMP PMID:16938301

Further genes annotated to more specific terms (1):
BCL3
